steroid delta-isomerase activity (GO:0004769)
Homo sapiens, miEAA, GO Annotations indirect mature

microRNAs (14):
hsa-miR-3658 hsa-miR-6758-3p hsa-miR-324-3p hsa-miR-4729 hsa-miR-26b-5p hsa-miR-500a-5p hsa-miR-492 hsa-miR-218-5p hsa-miR-92a-3p hsa-miR-501-5p hsa-miR-5696 hsa-miR-615-3p hsa-miR-335-5p hsa-miR-651-3p
